Organism: Rattus norvegicus
Source: miEAA, GO Annotations indirect mature

microRNAs (2):
- rno-miR-29a-3p
- rno-miR-9a-5p

microRNA set: cellular response to unfolded protein (GO:0034620)
